Chronic myeloid leukemia
Homo sapiens, miEAA, KEGG mature

microRNAs (1690):
hsa-miR-142-5p, hsa-miR-4252, hsa-miR-505-3p, hsa-miR-152-3p, hsa-miR-6886-3p, hsa-miR-548av-5p, hsa-miR-548as-5p, hsa-miR-3190-3p, hsa-miR-96-3p, hsa-miR-5680, hsa-miR-1468-3p, hsa-miR-5583-3p, hsa-miR-4660, hsa-miR-520c-3p, hsa-miR-6738-5p, hsa-miR-141-3p, hsa-miR-448, hsa-miR-504-5p, hsa-miR-8076, hsa-miR-561-3p, hsa-miR-301a-5p, hsa-miR-1200, hsa-miR-197-3p, hsa-miR-4632-3p, hsa-miR-548x-5p,
hsa-miR-4731-3p, hsa-miR-6515-3p, hsa-miR-328-5p, hsa-miR-587, hsa-miR-1827, hsa-miR-455-3p, hsa-miR-4508, hsa-miR-4310, hsa-miR-548t-5p, hsa-miR-301b-3p, hsa-miR-8064, hsa-miR-4314, hsa-miR-4666b, hsa-miR-3622b-5p, hsa-miR-4703-3p, hsa-miR-1912-3p, hsa-miR-302d-5p, hsa-miR-616-3p, hsa-miR-7160-5p, hsa-miR-548a-5p, hsa-miR-5089-5p, hsa-miR-6742-3p, hsa-miR-367-3p, hsa-let-7b-5p, hsa-miR-4300,
hsa-miR-3135a, hsa-miR-181a-5p, hsa-miR-3184-5p, hsa-miR-4524b-3p, hsa-miR-520a-5p, hsa-miR-758-5p, hsa-miR-371b-3p, hsa-miR-548s, hsa-miR-7161-5p, hsa-miR-605-3p, hsa-miR-548l, hsa-miR-202-5p, hsa-miR-4524a-5p, hsa-miR-6783-3p, hsa-miR-4482-5p, hsa-miR-5011-5p, hsa-miR-5701, hsa-miR-3606-5p, hsa-miR-5001-5p, hsa-miR-6728-3p, hsa-miR-5087, hsa-miR-4265, hsa-miR-548f-5p, hsa-miR-6086, hsa-miR-150-5p,
hsa-miR-3155a, hsa-miR-107, hsa-miR-4652-3p, hsa-miR-378f, hsa-miR-520g-5p, hsa-miR-6831-5p, hsa-miR-6854-5p, hsa-miR-4735-3p, hsa-miR-576-3p, hsa-miR-936, hsa-miR-548ae-3p, hsa-miR-6824-3p, hsa-miR-4781-5p, hsa-miR-4732-3p, hsa-miR-323a-5p, hsa-miR-3908, hsa-miR-211-5p, hsa-miR-4500, hsa-miR-548c-3p, hsa-miR-4717-5p, hsa-miR-548y, hsa-miR-761, hsa-miR-184, hsa-miR-4649-3p, hsa-miR-4266,
hsa-miR-4324, hsa-miR-5008-5p, hsa-miR-378b, hsa-miR-6893-5p, hsa-miR-19b-1-5p, hsa-miR-516b-5p, hsa-miR-548am-3p, hsa-miR-6746-5p, hsa-miR-122b-3p, hsa-miR-3663-3p, hsa-miR-1202, hsa-miR-1294, hsa-miR-34a-3p, hsa-miR-491-3p, hsa-miR-181b-3p, hsa-miR-6806-5p, hsa-miR-6134, hsa-miR-3619-3p, hsa-miR-4487, hsa-miR-4746-3p, hsa-miR-106a-5p, hsa-miR-6124, hsa-miR-6500-5p, hsa-miR-99a-5p, hsa-miR-548aj-5p,
hsa-miR-27b-3p, hsa-miR-218-1-3p, hsa-miR-454-5p, hsa-miR-4313, hsa-miR-193b-3p, hsa-miR-6780a-3p, hsa-miR-510-3p, hsa-miR-4776-5p, hsa-miR-374a-5p, hsa-miR-19a-3p, hsa-miR-1913, hsa-miR-4700-5p, hsa-miR-5684, hsa-miR-6851-5p, hsa-miR-3160-5p, hsa-miR-194-3p, hsa-miR-6803-5p, hsa-miR-6812-5p, hsa-miR-610, hsa-miR-203a-5p, hsa-miR-3156-5p, hsa-miR-4692, hsa-miR-25-5p, hsa-miR-3175, hsa-miR-4723-3p,
hsa-miR-8068, hsa-miR-6728-5p, hsa-miR-371a-5p, hsa-miR-513c-5p, hsa-miR-205-5p, hsa-miR-7-2-3p, hsa-miR-6793-3p, hsa-miR-6786-5p, hsa-miR-6835-5p, hsa-miR-4682, hsa-miR-320a-3p, hsa-miR-591, hsa-miR-657, hsa-miR-204-3p, hsa-miR-92a-1-5p, hsa-miR-483-5p, hsa-miR-6720-5p, hsa-miR-6827-5p, hsa-miR-875-3p, hsa-miR-200b-3p, hsa-miR-3612, hsa-miR-6843-3p, hsa-miR-371b-5p, hsa-miR-8062, hsa-miR-6814-5p,
hsa-miR-429, hsa-miR-382-3p, hsa-miR-1273h-5p, hsa-miR-1284, hsa-miR-7111-5p, hsa-miR-4804-3p, hsa-miR-548ag, hsa-miR-6715b-3p, hsa-miR-377-3p, hsa-miR-4781-3p, hsa-miR-214-3p, hsa-miR-520c-5p, hsa-miR-499a-3p, hsa-miR-6879-5p, hsa-miR-4711-3p, hsa-miR-30a-5p, hsa-miR-33b-3p, hsa-miR-5000-3p, hsa-miR-224-5p, hsa-miR-3128, hsa-miR-548ae-5p, hsa-miR-5006-5p, hsa-miR-3613-5p, hsa-miR-548j-3p, hsa-miR-3662,
hsa-miR-3679-5p, hsa-miR-548ar-5p, hsa-miR-5089-3p, hsa-miR-548ay-5p, hsa-miR-148a-5p, hsa-miR-365a-3p, hsa-miR-6798-5p, hsa-miR-892c-3p, hsa-miR-4728-5p, hsa-miR-4774-5p, hsa-miR-4642, hsa-miR-6828-3p, hsa-miR-4632-5p, hsa-miR-3688-5p, hsa-miR-4789-3p, hsa-miR-2277-3p, hsa-miR-6744-5p, hsa-miR-323b-3p, hsa-miR-4799-5p, hsa-miR-543, hsa-miR-196b-5p, hsa-miR-3659, hsa-miR-4722-3p, hsa-miR-641, hsa-miR-1909-3p,
hsa-miR-6736-3p, hsa-miR-548h-5p, hsa-miR-4698, hsa-miR-4423-5p, hsa-miR-621, hsa-miR-144-3p, hsa-miR-4758-3p, hsa-miR-548am-5p, hsa-miR-3150b-3p, hsa-miR-4507, hsa-miR-302d-3p, hsa-miR-5091, hsa-miR-518c-5p, hsa-miR-4465, hsa-miR-556-5p, hsa-miR-548bb-5p, hsa-miR-3130-5p, hsa-miR-4691-5p, hsa-miR-5787, hsa-miR-301b-5p, hsa-miR-4279, hsa-miR-101-3p, hsa-miR-1237-5p, hsa-miR-126-3p, hsa-miR-2276-3p,
hsa-miR-30e-5p, hsa-miR-424-5p, hsa-miR-6792-3p, hsa-miR-8069, hsa-miR-7855-5p, hsa-miR-4683, hsa-miR-1321, hsa-miR-711, hsa-miR-6073, hsa-miR-6129, hsa-miR-5006-3p, hsa-miR-1234-3p, hsa-miR-3940-5p, hsa-miR-3978, hsa-miR-4725-5p, hsa-miR-650, hsa-miR-3148, hsa-miR-548au-3p, hsa-miR-224-3p, hsa-miR-3657, hsa-miR-6764-3p, hsa-miR-6778-5p, hsa-miR-3664-5p, hsa-miR-193a-5p, hsa-miR-579-3p,
hsa-miR-513b-3p, hsa-miR-6085, hsa-miR-6864-5p, hsa-miR-4750-3p, hsa-miR-3189-5p, hsa-miR-1185-1-3p, hsa-miR-4742-5p, hsa-miR-3648, hsa-miR-339-5p, hsa-miR-4770, hsa-miR-6512-3p, hsa-miR-198, hsa-miR-944, hsa-miR-5571-5p, hsa-miR-3127-3p, hsa-miR-3188, hsa-miR-7110-3p, hsa-miR-548x-3p, hsa-miR-605-5p, hsa-miR-660-5p, hsa-let-7a-2-3p, hsa-miR-4292, hsa-miR-6877-5p, hsa-miR-30c-2-3p, hsa-miR-3169,
hsa-miR-2355-3p, hsa-miR-1255b-5p, hsa-miR-6752-5p, hsa-miR-6789-3p, hsa-miR-372-3p, hsa-miR-1299, hsa-miR-4531, hsa-miR-3190-5p, hsa-miR-633, hsa-miR-4645-5p, hsa-miR-6859-3p, hsa-miR-3153, hsa-let-7c-5p, hsa-miR-3714, hsa-miR-654-5p, hsa-miR-223-5p, hsa-miR-452-5p, hsa-miR-4638-3p, hsa-miR-613, hsa-miR-4446-5p, hsa-miR-6795-5p, hsa-miR-129-2-3p, hsa-miR-622, hsa-miR-4697-3p, hsa-miR-3617-5p,
hsa-miR-3144-3p, hsa-miR-422a, hsa-miR-6506-5p, hsa-miR-4768-5p, hsa-miR-5587-3p, hsa-miR-3622b-3p, hsa-miR-6511a-5p, hsa-miR-937-5p, hsa-miR-1908-3p, hsa-miR-8089, hsa-miR-762, hsa-miR-4651, hsa-miR-4453, hsa-miR-188-3p, hsa-miR-5590-3p, hsa-miR-7107-3p, hsa-miR-6797-5p, hsa-miR-548aj-3p, hsa-miR-940, hsa-miR-1267, hsa-miR-423-5p, hsa-miR-4539, hsa-miR-6758-5p, hsa-miR-3649, hsa-miR-4769-5p,
hsa-miR-8085, hsa-miR-29b-1-5p, hsa-miR-6821-3p, hsa-miR-378d, hsa-miR-6852-3p, hsa-miR-660-3p, hsa-miR-324-5p, hsa-miR-4282, hsa-miR-548az-5p, hsa-miR-548g-3p, hsa-miR-6801-5p, hsa-miR-425-5p, hsa-miR-5693, hsa-miR-3180-3p, hsa-miR-335-5p, hsa-miR-548k, hsa-miR-6842-3p, hsa-miR-1229-3p, hsa-miR-6739-5p, hsa-miR-6894-3p, hsa-miR-1262, hsa-miR-455-5p, hsa-miR-2117, hsa-miR-345-5p, hsa-miR-191-5p,
hsa-miR-4680-5p, hsa-miR-23b-3p, hsa-miR-4782-5p, hsa-miR-7157-5p, hsa-miR-24-3p, hsa-miR-6516-3p, hsa-miR-338-3p, hsa-miR-3944-5p, hsa-miR-548ak, hsa-miR-939-3p, hsa-miR-1260b, hsa-miR-4778-3p, hsa-miR-216a-5p, hsa-miR-196b-3p, hsa-miR-548ap-3p, hsa-miR-1296-3p, hsa-miR-4739, hsa-miR-193b-5p, hsa-miR-6894-5p, hsa-miR-6743-5p, hsa-miR-27a-5p, hsa-miR-581, hsa-miR-3140-5p, hsa-miR-3616-5p, hsa-miR-520a-3p,
hsa-miR-6089, hsa-let-7f-2-3p, hsa-miR-30d-3p, hsa-miR-744-5p, hsa-miR-892c-5p, hsa-miR-6789-5p, hsa-miR-7853-5p, hsa-miR-513a-3p, hsa-miR-106b-3p, hsa-miR-1266-3p, hsa-miR-6859-5p, hsa-miR-548j-5p, hsa-miR-151a-3p, hsa-miR-6807-5p, hsa-miR-548ba, hsa-miR-4756-3p, hsa-miR-4483, hsa-miR-361-5p, hsa-miR-1278, hsa-miR-664b-5p, hsa-miR-30b-5p, hsa-miR-16-2-3p, hsa-miR-890, hsa-miR-3200-5p, hsa-miR-920,
hsa-miR-873-5p, hsa-miR-935, hsa-miR-1252-5p, hsa-miR-6734-3p, hsa-miR-3650, hsa-miR-6753-5p, hsa-miR-6809-3p, hsa-miR-93-5p, hsa-miR-519b-3p, hsa-miR-4308, hsa-miR-548av-3p, hsa-miR-744-3p, hsa-miR-4743-3p, hsa-miR-2113, hsa-miR-6721-5p, hsa-miR-3160-3p, hsa-miR-335-3p, hsa-miR-4724-5p, hsa-miR-3911, hsa-miR-4528, hsa-miR-4272, hsa-miR-582-5p, hsa-miR-559, hsa-miR-4424, hsa-miR-3664-3p,
hsa-miR-5586-3p, hsa-miR-146a-5p, hsa-miR-6503-5p, hsa-miR-515-3p, hsa-miR-139-3p, hsa-miR-1199-3p, hsa-miR-527, hsa-miR-205-3p, hsa-miR-6088, hsa-miR-6780a-5p, hsa-miR-6818-5p, hsa-miR-6815-5p, hsa-miR-4311, hsa-miR-6778-3p, hsa-miR-676-3p, hsa-miR-3925-5p, hsa-miR-342-5p, hsa-miR-7113-3p, hsa-miR-6727-3p, hsa-miR-1277-5p, hsa-miR-4534, hsa-miR-6849-3p, hsa-miR-1343-5p, hsa-miR-302e, hsa-miR-6889-3p,
hsa-miR-19b-2-5p, hsa-miR-4492, hsa-miR-1268a, hsa-miR-526a-5p, hsa-miR-302c-3p, hsa-miR-6878-3p, hsa-miR-3173-3p, hsa-miR-103b, hsa-miR-1179, hsa-miR-128-1-5p, hsa-miR-6842-5p, hsa-miR-653-3p, hsa-miR-3120-5p, hsa-miR-1298-5p, hsa-miR-4436b-3p, hsa-miR-4289, hsa-miR-1296-5p, hsa-miR-642a-5p, hsa-miR-6768-5p, hsa-miR-637, hsa-miR-5581-5p, hsa-miR-6780b-5p, hsa-miR-5699-5p, hsa-miR-4307, hsa-miR-6862-5p,
hsa-miR-4468, hsa-miR-190a-5p, hsa-miR-6874-5p, hsa-miR-134-3p, hsa-miR-140-5p, hsa-miR-4747-5p, hsa-miR-208b-3p, hsa-miR-378j, hsa-miR-6749-5p, hsa-miR-204-5p, hsa-miR-320b, hsa-miR-7854-3p, hsa-miR-330-5p, hsa-miR-8056, hsa-miR-181b-2-3p, hsa-miR-7843-3p, hsa-miR-3152-3p, hsa-miR-3194-3p, hsa-miR-1915-3p, hsa-miR-4433a-3p, hsa-miR-4757-3p, hsa-miR-6763-5p, hsa-miR-92a-2-5p, hsa-miR-4680-3p, hsa-miR-466,
hsa-miR-1911-3p, hsa-miR-4638-5p, hsa-miR-572, hsa-miR-4291, hsa-miR-6777-3p, hsa-miR-5706, hsa-miR-7706, hsa-miR-367-5p, hsa-miR-5010-3p, hsa-miR-4793-3p, hsa-miR-548ac, hsa-miR-520f-3p, hsa-miR-3135b, hsa-miR-5192, hsa-miR-585-3p, hsa-miR-4686, hsa-miR-519d-3p, hsa-miR-3134, hsa-miR-320c, hsa-miR-6753-3p, hsa-miR-502-5p, hsa-miR-4742-3p, hsa-miR-4772-3p, hsa-miR-133a-3p, hsa-miR-3926,
hsa-miR-4667-5p, hsa-miR-124-3p, hsa-miR-4697-5p, hsa-miR-676-5p, hsa-miR-383-5p, hsa-miR-5009-3p, hsa-miR-378c, hsa-miR-5189-3p, hsa-miR-6829-5p, hsa-miR-6865-5p, hsa-miR-5196-3p, hsa-miR-500a-3p, hsa-miR-95-3p, hsa-miR-4755-5p, hsa-miR-487b-3p, hsa-miR-4723-5p, hsa-miR-3196, hsa-miR-646, hsa-miR-1228-5p, hsa-miR-4699-3p, hsa-miR-6826-5p, hsa-miR-431-5p, hsa-miR-4679, hsa-miR-30d-5p, hsa-miR-569,
hsa-miR-4688, hsa-miR-6884-5p, hsa-miR-570-5p, hsa-miR-510-5p, hsa-miR-584-5p, hsa-miR-520d-3p, hsa-miR-195-5p, hsa-miR-29a-3p, hsa-miR-3922-5p, hsa-miR-4662b, hsa-miR-548ah-3p, hsa-miR-1207-5p, hsa-miR-580-5p, hsa-miR-6770-3p, hsa-miR-1909-5p, hsa-miR-876-3p, hsa-miR-1226-5p, hsa-miR-526b-5p, hsa-miR-1244, hsa-miR-5194, hsa-miR-5584-5p, hsa-miR-522-5p, hsa-miR-3616-3p, hsa-miR-5189-5p, hsa-miR-523-5p,
hsa-miR-324-3p, hsa-miR-513b-5p, hsa-miR-6773-3p, hsa-miR-5696, hsa-miR-4318, hsa-miR-603, hsa-miR-7151-3p, hsa-miR-3158-5p, hsa-miR-938, hsa-miR-503-5p, hsa-miR-4287, hsa-miR-374b-5p, hsa-miR-515-5p, hsa-miR-4717-3p, hsa-miR-519a-3p, hsa-miR-4430, hsa-miR-4796-3p, hsa-miR-4764-5p, hsa-miR-1285-3p, hsa-miR-4720-5p, hsa-miR-1293, hsa-miR-3620-3p, hsa-miR-346, hsa-miR-449c-5p, hsa-miR-892b,
hsa-miR-210-3p, hsa-miR-6747-5p, hsa-miR-16-5p, hsa-miR-575, hsa-miR-378i, hsa-miR-2682-3p, hsa-miR-766-5p, hsa-miR-4325, hsa-miR-200a-3p, hsa-miR-7155-5p, hsa-miR-4635, hsa-miR-6761-5p, hsa-miR-4695-5p, hsa-miR-3138, hsa-miR-548o-5p, hsa-miR-6729-5p, hsa-miR-144-5p, hsa-miR-514b-5p, hsa-miR-6749-3p, hsa-miR-6756-5p, hsa-miR-509-5p, hsa-miR-195-3p, hsa-miR-7152-5p, hsa-miR-23a-5p, hsa-miR-483-3p,
hsa-miR-924, hsa-miR-574-5p, hsa-miR-4793-5p, hsa-miR-6130, hsa-miR-615-5p, hsa-miR-1304-5p, hsa-miR-100-3p, hsa-miR-4269, hsa-miR-6745, hsa-miR-6783-5p, hsa-miR-4510, hsa-miR-6864-3p, hsa-miR-1-5p, hsa-miR-3129-5p, hsa-miR-891a-3p, hsa-miR-4776-3p, hsa-miR-3150a-3p, hsa-miR-199b-5p, hsa-miR-619-3p, hsa-miR-6813-5p, hsa-miR-1224-3p, hsa-miR-138-5p, hsa-miR-552-5p, hsa-miR-6754-3p, hsa-miR-7106-5p,
hsa-miR-31-5p, hsa-miR-6715b-5p, hsa-miR-939-5p, hsa-miR-4268, hsa-miR-574-3p, hsa-miR-548m, hsa-miR-6736-5p, hsa-miR-500b-3p, hsa-miR-519e-3p, hsa-miR-548au-5p, hsa-miR-1287-3p, hsa-miR-1225-3p, hsa-miR-4675, hsa-miR-6836-5p, hsa-miR-670-3p, hsa-miR-3927-3p, hsa-miR-3679-3p, hsa-miR-26a-5p, hsa-miR-18a-5p, hsa-miR-3972, hsa-miR-4491, hsa-miR-6847-5p, hsa-miR-4691-3p, hsa-miR-6781-5p, hsa-miR-1288-5p,
hsa-miR-125a-3p, hsa-miR-4267, hsa-miR-6880-5p, hsa-miR-642a-3p, hsa-miR-149-5p, hsa-miR-590-3p, hsa-miR-5703, hsa-miR-1255a, hsa-miR-219b-5p, hsa-miR-6865-3p, hsa-miR-381-3p, hsa-miR-4733-5p, hsa-miR-1206, hsa-miR-5692c, hsa-miR-4709-3p, hsa-miR-302b-5p, hsa-miR-137-3p, hsa-miR-4524b-5p, hsa-miR-3065-5p, hsa-miR-4329, hsa-miR-6751-5p, hsa-miR-4457, hsa-miR-3145-5p, hsa-miR-6846-3p, hsa-miR-6856-5p,
hsa-miR-513a-5p, hsa-miR-513c-3p, hsa-miR-1285-5p, hsa-miR-8083, hsa-miR-769-5p, hsa-miR-1182, hsa-miR-608, hsa-miR-1258, hsa-miR-1257, hsa-miR-182-3p, hsa-miR-218-5p, hsa-miR-5190, hsa-miR-7113-5p, hsa-miR-6870-3p, hsa-miR-26a-1-3p, hsa-miR-6857-5p, hsa-miR-6848-5p, hsa-miR-194-5p, hsa-miR-548ad-5p, hsa-miR-296-3p, hsa-miR-489-3p, hsa-let-7f-5p, hsa-miR-5088-3p, hsa-miR-7114-5p, hsa-miR-211-3p,
hsa-miR-6132, hsa-miR-498-5p, hsa-miR-4467, hsa-miR-6782-3p, hsa-miR-654-3p, hsa-miR-891a-5p, hsa-miR-1247-3p, hsa-miR-190a-3p, hsa-miR-548ai, hsa-miR-3916, hsa-miR-149-3p, hsa-miR-100-5p, hsa-miR-7110-5p, hsa-miR-4253, hsa-miR-4328, hsa-miR-6765-3p, hsa-miR-4658, hsa-miR-4284, hsa-miR-4455, hsa-miR-6808-3p, hsa-miR-655-5p, hsa-miR-4519, hsa-miR-4731-5p, hsa-miR-7974, hsa-miR-4480,
hsa-miR-6888-5p, hsa-miR-6855-5p, hsa-miR-3934-5p, hsa-miR-1470, hsa-miR-1236-3p, hsa-miR-567, hsa-miR-7159-5p, hsa-miR-4251, hsa-miR-5585-3p, hsa-miR-4804-5p, hsa-miR-6077, hsa-miR-1178-5p, hsa-miR-4451, hsa-miR-519e-5p, hsa-miR-1228-3p, hsa-miR-4317, hsa-miR-6715a-3p, hsa-miR-488-5p, hsa-miR-4290, hsa-let-7e-5p, hsa-miR-4693-3p, hsa-miR-3689c, hsa-miR-942-5p, hsa-miR-3614-5p, hsa-miR-877-5p,
hsa-miR-185-5p, hsa-miR-1261, hsa-miR-518a-5p, hsa-miR-4646-5p, hsa-miR-4666a-5p, hsa-miR-4761-5p, hsa-miR-5186, hsa-miR-221-3p, hsa-miR-486-5p, hsa-miR-564, hsa-miR-624-5p, hsa-miR-373-3p, hsa-miR-7154-3p, hsa-miR-5581-3p, hsa-miR-583, hsa-miR-31-3p, hsa-miR-758-3p, hsa-miR-4669, hsa-miR-7973, hsa-miR-4320, hsa-miR-1233-5p, hsa-miR-6877-3p, hsa-miR-450b-3p, hsa-miR-126-5p, hsa-miR-891b,
hsa-miR-139-5p, hsa-miR-548at-5p, hsa-miR-4725-3p, hsa-miR-3529-3p, hsa-miR-4648, hsa-miR-155-3p, hsa-miR-375-3p, hsa-miR-6072, hsa-miR-519b-5p, hsa-miR-151b, hsa-miR-658, hsa-miR-193a-3p, hsa-miR-4659a-3p, hsa-miR-3976, hsa-miR-148b-3p, hsa-miR-3155b, hsa-miR-506-3p, hsa-miR-6781-3p, hsa-miR-518d-5p, hsa-miR-4426, hsa-miR-6858-5p, hsa-miR-3605-5p, hsa-miR-8078, hsa-miR-4689, hsa-miR-6732-5p,
hsa-miR-130a-3p, hsa-miR-454-3p, hsa-miR-5009-5p, hsa-miR-5197-5p, hsa-miR-377-5p, hsa-miR-4718, hsa-miR-16-1-3p, hsa-miR-4478, hsa-miR-7158-3p, hsa-miR-203b-3p, hsa-miR-4736, hsa-miR-4281, hsa-miR-1914-3p, hsa-miR-6893-3p, hsa-miR-32-3p, hsa-miR-873-3p, hsa-miR-6499-3p, hsa-miR-18a-3p, hsa-miR-7151-5p, hsa-miR-1471, hsa-miR-93-3p, hsa-miR-4672, hsa-miR-451b, hsa-miR-4474-5p, hsa-miR-4527,
hsa-miR-512-5p, hsa-miR-6716-5p, hsa-miR-8058, hsa-miR-6513-5p, hsa-miR-3912-5p, hsa-miR-6832-3p, hsa-miR-320d, hsa-miR-4524a-3p, hsa-miR-374a-3p, hsa-miR-4756-5p, hsa-miR-663a, hsa-miR-30a-3p, hsa-miR-4446-3p, hsa-miR-10b-5p, hsa-miR-6500-3p, hsa-miR-3689d, hsa-miR-15b-5p, hsa-miR-342-3p, hsa-miR-6853-5p, hsa-miR-6803-3p, hsa-miR-7849-3p, hsa-miR-7162-3p, hsa-miR-3682-5p, hsa-miR-586, hsa-miR-6875-5p,
hsa-miR-4763-5p, hsa-miR-6819-5p, hsa-miR-1537-5p, hsa-miR-329-5p, hsa-miR-4647, hsa-miR-4514, hsa-miR-30c-1-3p, hsa-miR-8077, hsa-miR-3192-5p, hsa-miR-4496, hsa-miR-5685, hsa-miR-4322, hsa-miR-15a-5p, hsa-miR-5002-3p, hsa-miR-7107-5p, hsa-miR-4257, hsa-miR-4801, hsa-miR-378e, hsa-miR-3180-5p, hsa-miR-6787-5p, hsa-miR-548c-5p, hsa-miR-4506, hsa-miR-1306-5p, hsa-miR-298, hsa-miR-548ap-5p,
hsa-miR-4650-5p, hsa-miR-300, hsa-miR-4302, hsa-miR-125a-5p, hsa-miR-625-3p, hsa-miR-302b-3p, hsa-miR-378a-3p, hsa-miR-3159, hsa-miR-664b-3p, hsa-miR-520e-3p, hsa-miR-548e-5p, hsa-miR-423-3p, hsa-miR-766-3p, hsa-miR-22-3p, hsa-miR-765, hsa-miR-148a-3p, hsa-miR-3147, hsa-miR-4504, hsa-miR-4511, hsa-miR-4732-5p, hsa-miR-5587-5p, hsa-miR-631, hsa-miR-519a-5p, hsa-miR-197-5p, hsa-miR-548v,
hsa-miR-302f, hsa-miR-4711-5p, hsa-miR-3924, hsa-miR-4286, hsa-miR-6799-5p, hsa-miR-620, hsa-miR-3609, hsa-miR-516a-5p, hsa-miR-6507-3p, hsa-miR-27a-3p, hsa-miR-6790-3p, hsa-miR-4701-3p, hsa-miR-4646-3p, hsa-miR-6759-5p, hsa-miR-593-5p, hsa-miR-520b-3p, hsa-miR-3915, hsa-miR-30c-5p, hsa-miR-1233-3p, hsa-miR-6866-3p, hsa-miR-378a-5p, hsa-miR-6882-3p, hsa-miR-153-3p, hsa-miR-5739, hsa-miR-1264,
hsa-miR-150-3p, hsa-miR-593-3p, hsa-miR-3661, hsa-miR-6501-3p, hsa-miR-365b-3p, hsa-miR-21-3p, hsa-miR-122-5p, hsa-miR-9500, hsa-miR-548g-5p, hsa-miR-642b-5p, hsa-miR-578, hsa-miR-661, hsa-miR-29c-3p, hsa-miR-6829-3p, hsa-miR-4708-5p, hsa-miR-573, hsa-miR-6785-5p, hsa-miR-3672, hsa-miR-7-1-3p, hsa-miR-6805-5p, hsa-miR-590-5p, hsa-miR-5582-3p, hsa-miR-668-3p, hsa-miR-4668-5p, hsa-miR-6879-3p,
hsa-miR-7703, hsa-miR-3117-5p, hsa-miR-4799-3p, hsa-miR-9-3p, hsa-miR-3652, hsa-miR-4469, hsa-miR-8485, hsa-miR-6868-5p, hsa-miR-3064-3p, hsa-miR-4719, hsa-miR-379-5p, hsa-miR-6848-3p, hsa-miR-4296, hsa-miR-4749-5p, hsa-miR-3156-3p, hsa-miR-4667-3p, hsa-miR-4418, hsa-miR-6838-5p, hsa-miR-203a-3p, hsa-miR-411-5p, hsa-miR-493-5p, hsa-miR-6890-3p, hsa-miR-508-5p, hsa-miR-4685-3p, hsa-miR-6794-5p,
hsa-miR-4533, hsa-miR-4803, hsa-miR-518e-5p, hsa-miR-216b-5p, hsa-miR-219a-2-3p, hsa-miR-7843-5p, hsa-miR-874-3p, hsa-miR-7-5p, hsa-miR-544b, hsa-miR-5591-5p, hsa-miR-216a-3p, hsa-miR-7114-3p, hsa-miR-6127, hsa-miR-181b-5p, hsa-miR-6790-5p, hsa-miR-133b, hsa-miR-6867-5p, hsa-miR-6505-5p, hsa-let-7a-3p, hsa-miR-5579-3p, hsa-miR-6766-5p, hsa-miR-548aa, hsa-miR-1304-3p, hsa-miR-376b-3p, hsa-miR-4261,
hsa-miR-764, hsa-miR-6787-3p, hsa-miR-106a-3p, hsa-miR-449b-5p, hsa-miR-187-5p, hsa-miR-3137, hsa-miR-4783-5p, hsa-miR-642b-3p, hsa-miR-3125, hsa-miR-4741, hsa-miR-2861, hsa-miR-548ab, hsa-miR-215-5p, hsa-miR-183-3p, hsa-miR-3157-3p, hsa-miR-7850-5p, hsa-miR-4429, hsa-miR-548ah-5p, hsa-miR-202-3p, hsa-miR-5197-3p, hsa-miR-2115-3p, hsa-miR-372-5p, hsa-miR-5589-3p, hsa-miR-3685, hsa-miR-3678-3p,
hsa-miR-548t-3p, hsa-miR-8060, hsa-miR-188-5p, hsa-miR-212-3p, hsa-miR-6507-5p, hsa-miR-4490, hsa-miR-4666a-3p, hsa-miR-1260a, hsa-miR-151a-5p, hsa-miR-616-5p, hsa-miR-125b-1-3p, hsa-miR-3154, hsa-miR-1272, hsa-miR-640, hsa-miR-181d-5p, hsa-miR-6875-3p, hsa-miR-1185-2-3p, hsa-miR-33a-3p, hsa-miR-607, hsa-miR-509-3-5p, hsa-miR-18b-5p, hsa-miR-124-5p, hsa-miR-571, hsa-miR-369-3p, hsa-miR-6870-5p,
hsa-miR-2052, hsa-miR-2355-5p, hsa-miR-5692b, hsa-miR-5195-3p, hsa-miR-6887-3p, hsa-miR-1289, hsa-miR-3665, hsa-miR-1276, hsa-miR-2682-5p, hsa-miR-338-5p, hsa-miR-363-5p, hsa-miR-4436a, hsa-miR-4753-3p, hsa-miR-548d-5p, hsa-miR-5001-3p, hsa-miR-8067, hsa-miR-6731-3p, hsa-miR-141-5p, hsa-miR-3162-3p, hsa-miR-3619-5p, hsa-miR-5196-5p, hsa-miR-6837-5p, hsa-miR-6883-5p, hsa-miR-17-5p, hsa-miR-6748-3p,
hsa-miR-8066, hsa-miR-6846-5p, hsa-miR-4644, hsa-miR-5588-5p, hsa-miR-128-3p, hsa-miR-1306-3p, hsa-let-7b-3p, hsa-miR-6503-3p, hsa-miR-1908-5p, hsa-miR-6885-5p, hsa-let-7a-5p, hsa-miR-6868-3p, hsa-miR-4255, hsa-miR-5681a, hsa-miR-933, hsa-miR-548b-5p, hsa-miR-3157-5p, hsa-miR-6796-5p, hsa-miR-143-3p, hsa-miR-6804-3p, hsa-miR-130b-5p, hsa-miR-1-3p, hsa-miR-3937, hsa-miR-487a-3p, hsa-miR-1271-5p,
hsa-miR-4516, hsa-miR-1248, hsa-miR-625-5p, hsa-miR-1288-3p, hsa-miR-200c-5p, hsa-miR-2278, hsa-miR-4748, hsa-miR-4276, hsa-miR-548e-3p, hsa-miR-4645-3p, hsa-miR-7112-5p, hsa-miR-302a-5p, hsa-miR-1265, hsa-miR-1322, hsa-miR-619-5p, hsa-miR-208a-3p, hsa-miR-4716-3p, hsa-let-7g-3p, hsa-miR-6830-5p, hsa-miR-4749-3p, hsa-miR-34c-5p, hsa-miR-95-5p, hsa-miR-3674, hsa-miR-4301, hsa-miR-520h,
hsa-miR-3658, hsa-miR-1207-3p, hsa-miR-6860, hsa-miR-216b-3p, hsa-miR-492, hsa-miR-410-3p, hsa-miR-7847-3p, hsa-miR-4649-5p, hsa-miR-3123, hsa-miR-6734-5p, hsa-miR-6818-3p, hsa-miR-548bb-3p, hsa-miR-922, hsa-miR-4277, hsa-miR-3191-5p, hsa-miR-2054, hsa-miR-6716-3p, hsa-miR-449b-3p, hsa-miR-4999-5p, hsa-miR-4425, hsa-miR-132-3p, hsa-miR-615-3p, hsa-miR-6764-5p, hsa-miR-135b-3p, hsa-miR-548h-3p,
hsa-miR-4768-3p, hsa-miR-3927-5p, hsa-miR-541-5p, hsa-miR-30e-3p, hsa-miR-6791-3p, hsa-miR-1205, hsa-miR-222-5p, hsa-miR-664a-3p, hsa-miR-6832-5p, hsa-miR-3140-3p, hsa-miR-4681, hsa-miR-4690-3p, hsa-miR-4260, hsa-miR-129-1-3p, hsa-miR-4714-5p, hsa-let-7i-5p, hsa-miR-4538, hsa-miR-6841-3p, hsa-miR-6802-5p, hsa-miR-6755-5p, hsa-miR-4497, hsa-miR-5591-3p, hsa-miR-491-5p, hsa-miR-6852-5p, hsa-miR-6836-3p,
hsa-miR-708-5p, hsa-miR-5694, hsa-miR-3120-3p, hsa-miR-8073, hsa-miR-129-5p, hsa-miR-5093, hsa-let-7c-3p, hsa-miR-3919, hsa-miR-519c-3p, hsa-miR-1915-5p, hsa-miR-6737-5p, hsa-miR-6769b-3p, hsa-miR-7109-3p, hsa-miR-3165, hsa-miR-6845-3p, hsa-miR-708-3p, hsa-miR-5191, hsa-let-7f-1-3p, hsa-miR-518f-5p, hsa-miR-2110, hsa-miR-522-3p, hsa-miR-1283, hsa-miR-651-3p, hsa-miR-421, hsa-miR-6765-5p,
hsa-miR-4650-3p, hsa-miR-6735-3p, hsa-miR-3126-5p, hsa-miR-3910, hsa-miR-6881-3p, hsa-miR-28-3p, hsa-miR-1251-5p, hsa-miR-8065, hsa-miR-7111-3p, hsa-miR-6891-5p, hsa-miR-541-3p, hsa-miR-548w, hsa-miR-140-3p, hsa-miR-145-5p, hsa-miR-92a-3p, hsa-miR-885-5p, hsa-miR-380-5p, hsa-miR-488-3p, hsa-miR-888-5p, hsa-miR-3170, hsa-miR-4639-3p, hsa-miR-222-3p, hsa-miR-3124-3p, hsa-miR-4420, hsa-miR-1184,
hsa-miR-1180-5p, hsa-miR-6895-3p, hsa-miR-3139, hsa-miR-28-5p, hsa-miR-4254, hsa-miR-25-3p, hsa-miR-606, hsa-miR-4316, hsa-let-7g-5p, hsa-miR-6747-3p, hsa-miR-3960, hsa-miR-4795-5p, hsa-miR-105-5p, hsa-miR-3681-3p, hsa-miR-4726-3p, hsa-miR-548an, hsa-miR-501-3p, hsa-miR-6858-3p, hsa-miR-548b-3p, hsa-miR-146b-5p, hsa-miR-154-3p, hsa-miR-6833-5p, hsa-miR-135a-5p, hsa-miR-4789-5p, hsa-miR-143-5p,
hsa-miR-490-3p, hsa-miR-199a-5p, hsa-miR-548aq-5p, hsa-miR-3202, hsa-miR-21-5p, hsa-miR-760, hsa-miR-6878-5p, hsa-miR-7845-5p, hsa-miR-3909, hsa-miR-6731-5p, hsa-miR-3180, hsa-miR-485-5p, hsa-miR-4762-5p, hsa-miR-6888-3p, hsa-miR-4477a, hsa-miR-451a, hsa-miR-670-5p, hsa-miR-4790-3p, hsa-miR-5702, hsa-miR-4463, hsa-miR-3613-3p, hsa-miR-519c-5p, hsa-miR-6133, hsa-miR-3689a-3p, hsa-miR-548aw,
hsa-miR-1324, hsa-miR-6735-5p, hsa-miR-192-5p, hsa-miR-6090, hsa-miR-4657, hsa-miR-23b-5p, hsa-miR-183-5p, hsa-miR-196a-5p, hsa-miR-4778-5p, hsa-miR-4715-5p, hsa-miR-8082, hsa-miR-4710, hsa-miR-409-3p, hsa-miR-671-5p, hsa-miR-889-5p, hsa-miR-373-5p, hsa-miR-4677-3p, hsa-miR-1253, hsa-miR-3690, hsa-miR-4786-5p, hsa-miR-3941, hsa-miR-4722-5p, hsa-miR-885-3p, hsa-miR-2467-3p, hsa-miR-3973,
hsa-miR-6840-3p, hsa-miR-1976, hsa-miR-655-3p, hsa-miR-5580-3p, hsa-miR-96-5p, hsa-miR-8080, hsa-miR-3183, hsa-miR-449a, hsa-miR-877-3p, hsa-miR-3929, hsa-miR-4779, hsa-miR-6516-5p, hsa-miR-1307-3p, hsa-miR-302c-5p, hsa-miR-1910-3p, hsa-miR-767-3p, hsa-miR-4537, hsa-miR-7152-3p, hsa-miR-6740-5p, hsa-miR-384, hsa-miR-887-3p, hsa-miR-6508-5p, hsa-miR-6128, hsa-miR-20a-5p, hsa-miR-4438,
hsa-miR-570-3p, hsa-miR-5691, hsa-miR-3132, hsa-miR-6508-3p, hsa-miR-4720-3p, hsa-miR-6771-5p, hsa-miR-6873-3p, hsa-miR-889-3p, hsa-miR-1295b-5p, hsa-miR-548n, hsa-miR-6866-5p, hsa-miR-376a-3p, hsa-miR-6770-5p, hsa-miR-361-3p, hsa-miR-4464, hsa-miR-577, hsa-miR-18b-3p, hsa-miR-3680-3p, hsa-miR-1185-5p, hsa-miR-186-3p, hsa-miR-6883-3p, hsa-miR-504-3p, hsa-miR-8055, hsa-miR-29b-3p, hsa-miR-7515,
hsa-miR-576-5p, hsa-miR-6839-5p, hsa-miR-7852-3p, hsa-miR-142-3p, hsa-miR-330-3p, hsa-miR-3606-3p, hsa-miR-1281, hsa-miR-4729, hsa-miR-371a-3p, hsa-miR-656-3p, hsa-miR-502-3p, hsa-miR-182-5p, hsa-miR-17-3p, hsa-miR-4763-3p, hsa-miR-134-5p, hsa-miR-6834-5p, hsa-miR-6165, hsa-miR-7156-3p, hsa-miR-4797-5p, hsa-miR-6887-5p, hsa-miR-6726-5p, hsa-miR-3689b-3p, hsa-miR-6873-5p, hsa-miR-6817-3p, hsa-miR-4678,
hsa-miR-2681-5p, hsa-miR-6722-3p, hsa-miR-4676-3p, hsa-miR-4706, hsa-miR-4450, hsa-miR-4694-3p, hsa-miR-6733-5p, hsa-miR-4470, hsa-miR-6884-3p, hsa-miR-645, hsa-miR-5682, hsa-miR-6760-5p, hsa-miR-4256, hsa-miR-1273h-3p, hsa-miR-7851-3p, hsa-miR-331-3p, hsa-miR-6501-5p, hsa-miR-3621, hsa-miR-3907, hsa-miR-153-5p, hsa-miR-6502-3p, hsa-miR-6125, hsa-miR-23a-3p, hsa-miR-185-3p, hsa-miR-6126,
hsa-miR-376c-3p, hsa-miR-6081, hsa-miR-5698, hsa-miR-3179, hsa-miR-155-5p, hsa-miR-1303, hsa-miR-484, hsa-miR-147a, hsa-miR-4517, hsa-miR-1343-3p, hsa-miR-495-3p, hsa-miR-1297, hsa-miR-1825, hsa-miR-5007-5p, hsa-miR-5582-5p, hsa-miR-98-5p, hsa-miR-6074, hsa-miR-34b-5p, hsa-miR-1197, hsa-miR-6882-5p, hsa-miR-32-5p, hsa-miR-145-3p, hsa-miR-299-5p, hsa-miR-4433b-3p, hsa-miR-4639-5p,
hsa-miR-486-3p, hsa-miR-4498, hsa-miR-6741-3p, hsa-miR-5690, hsa-miR-3163, hsa-miR-9-5p, hsa-miR-5572, hsa-miR-6816-5p, hsa-miR-4685-5p, hsa-miR-301a-3p, hsa-miR-561-5p, hsa-miR-639, hsa-miR-8074, hsa-miR-4326, hsa-miR-6805-3p, hsa-miR-33b-5p, hsa-miR-6867-3p, hsa-miR-630, hsa-miR-6838-3p, hsa-miR-214-5p, hsa-miR-20b-5p, hsa-miR-4721, hsa-miR-4761-3p, hsa-miR-3141, hsa-miR-2115-5p,
hsa-miR-3119, hsa-miR-494-3p, hsa-miR-1249-5p, hsa-miR-2392, hsa-miR-219b-3p, hsa-miR-4755-3p, hsa-miR-8063, hsa-miR-8071, hsa-miR-499a-5p, hsa-miR-433-3p, hsa-miR-125b-5p, hsa-miR-103a-3p, hsa-miR-875-5p, hsa-miR-1245b-3p, hsa-miR-200c-3p, hsa-miR-767-5p, hsa-miR-4743-5p, hsa-miR-558, hsa-miR-514a-5p, hsa-miR-192-3p, hsa-miR-4297, hsa-miR-599, hsa-miR-92b-5p, hsa-miR-4659b-3p, hsa-miR-5589-5p,
hsa-miR-548aq-3p, hsa-miR-4271, hsa-miR-505-5p, hsa-miR-506-5p, hsa-miR-7704, hsa-miR-331-5p, hsa-miR-7150, hsa-miR-595, hsa-miR-4505, hsa-miR-520f-5p, hsa-miR-499b-3p, hsa-miR-1227-3p, hsa-miR-3667-3p, hsa-miR-92b-3p, hsa-miR-326, hsa-miR-5000-5p, hsa-miR-5681b, hsa-miR-4773, hsa-miR-6779-5p, hsa-miR-548i, hsa-miR-4295, hsa-miR-638, hsa-miR-3663-5p, hsa-miR-508-3p, hsa-miR-3187-5p,
hsa-miR-6891-3p, hsa-miR-340-5p, hsa-miR-6757-3p, hsa-miR-4488, hsa-miR-5193, hsa-miR-3668, hsa-miR-548d-3p, hsa-let-7d-5p, hsa-miR-539-5p, hsa-miR-4633-3p, hsa-miR-6869-5p, hsa-miR-644a, hsa-miR-4784, hsa-miR-199b-3p, hsa-miR-548z, hsa-miR-323a-3p, hsa-miR-297, hsa-miR-3161, hsa-miR-3666, hsa-miR-4432, hsa-miR-3162-5p, hsa-miR-6752-3p, hsa-miR-4530, hsa-miR-563, hsa-miR-525-5p,
hsa-miR-33a-5p, hsa-miR-8072, hsa-miR-6768-3p, hsa-miR-548u, hsa-miR-550a-3p, hsa-miR-490-5p, hsa-miR-6788-5p, hsa-miR-6808-5p, hsa-miR-1305, hsa-miR-10a-5p, hsa-miR-1270, hsa-miR-6810-5p, hsa-miR-1243, hsa-miR-26b-5p, hsa-miR-1972, hsa-miR-4664-5p, hsa-miR-138-2-3p, hsa-miR-551b-5p, hsa-miR-6786-3p, hsa-miR-6871-3p, hsa-miR-30b-3p, hsa-miR-612, hsa-miR-4673, hsa-miR-4458, hsa-miR-362-3p,
hsa-miR-302a-3p, hsa-miR-4654, hsa-miR-186-5p, hsa-miR-4643, hsa-miR-223-3p, hsa-miR-3692-3p, hsa-miR-6825-5p, hsa-miR-3936, hsa-miR-5688, hsa-miR-6835-3p, hsa-miR-135b-5p, hsa-miR-34b-3p, hsa-miR-6841-5p, hsa-miR-154-5p, hsa-miR-6819-3p, hsa-miR-7109-5p, hsa-miR-1193, hsa-miR-6795-3p, hsa-miR-496, hsa-miR-545-3p, hsa-miR-4676-5p, hsa-miR-589-3p, hsa-miR-4486, hsa-miR-769-3p, hsa-miR-450a-2-3p,
hsa-miR-887-5p, hsa-miR-98-3p, hsa-miR-4715-3p, hsa-miR-6758-3p, hsa-miR-6756-3p, hsa-miR-106b-5p, hsa-miR-4306, hsa-miR-181c-5p, hsa-miR-19b-3p, hsa-miR-4434, hsa-miR-3143, hsa-miR-675-5p, hsa-miR-3928-3p, hsa-miR-3614-3p, hsa-miR-199a-3p, hsa-miR-552-3p, hsa-miR-6871-5p, hsa-miR-7856-5p, hsa-miR-4693-5p, hsa-miR-217-5p, hsa-miR-665, hsa-miR-3133, hsa-miR-3940-3p, hsa-miR-4283, hsa-miR-127-5p,
hsa-miR-3622a-3p, hsa-miR-370-3p, hsa-miR-4700-3p, hsa-miR-433-5p, hsa-miR-432-3p, hsa-miR-20b-3p, hsa-miR-892a, hsa-miR-1178-3p, hsa-miR-206, hsa-miR-3529-5p, hsa-miR-6826-3p, hsa-miR-8054, hsa-miR-122b-5p, hsa-miR-497-5p, hsa-miR-6885-3p, hsa-miR-3692-5p, hsa-miR-6791-5p, hsa-miR-6729-3p, hsa-miR-412-3p, hsa-miR-432-5p, hsa-miR-378h, hsa-miR-5003-5p, hsa-miR-34a-5p, hsa-miR-6833-3p, hsa-miR-4695-3p,
hsa-miR-518c-3p, hsa-miR-3667-5p, hsa-miR-1268b, hsa-miR-3678-5p, hsa-miR-130b-3p, hsa-miR-520g-3p, hsa-miR-4753-5p, hsa-miR-339-3p, hsa-miR-363-3p, hsa-miR-7112-3p, hsa-miR-526b-3p, hsa-miR-542-3p, hsa-miR-329-3p, hsa-miR-3671, hsa-miR-221-5p
